# Rspry1

Organism: Mus musculus
Source: miEAA, miRTarBase mature

microRNAs (5):
- mmu-miR-129-5p
- mmu-miR-706
- mmu-miR-539-5p
- mmu-miR-758-3p
- mmu-miR-669n
